Organism: Homo sapiens
Source: ChEA3, ENCODE ChIP-seq library
Content: genes bound by the factor in one ENCODE ChIP-seq experiment

Putative targets (3056):
A2ML1, AAAS, AADAT, AAMP, AANAT, AARS2, ABCA15P, ABCA17P, ABCA2, ABCA7, ABCB7, ABCB9, ABCC10, ABCD2, ABCD4, ABHD1, ABHD12, ABHD17B, ABHD3, ABHD5, ABHD8, ABLIM3, ABO, ABR, ACAD10,
ACADL, ACAT1, ACBD5, ACBD6, ACBD7, ACCS, ACIN1, ACKR3, ACO1, ACOT11, ACOT13, ACP2, ACP6, ACSL1, ACTA2, ACTB, ACTL7A, ACTL8, ACTR3B, ACTR3C, ACTR6, ACTRT3, ACVR1C, ACYP2, ADAM17,
ADAM22, ADAM30, ADAM32, ADAMTS1, ADAMTS19, ADAMTSL5, ADCK5, ADCYAP1, ADCYAP1R1, ADD2, ADGRG3, ADGRG6, ADORA2B, ADPGK, ADPRS, ADRB2, ADSL, ADSS2, AFF1, AFG2A, AFG2B, AFMID, AFTPH, AGAP2, AGAP2-AS1,
AGBL3, AGFG1, AGO1, AHCY, AHI1, AHI1-DT, AJUBA, AK5, AKAP1, AKAP7, AKAP9, AKR1A1, AKR1B1, ALCAM, ALDH6A1, ALDH7A1, ALG10, ALG13, ALG5, ALKBH2, ALKBH3, ALKBH5, ALOX15B, ALOXE3, ALPL,
ALX4, AMDHD1, AMFR, AMIGO3, AMOTL2, AMZ1, ANAPC2, ANAPC7, ANK3, ANKFY1, ANKIB1, ANKRD16, ANKRD18DP, ANKRD19P, ANKRD2, ANKRD20A11P, ANKRD20A5P, ANKRD26, ANKRD31, ANKRD34A, ANKRD44, ANKRD46, ANKRD49, ANKRD52, ANKRD6,
ANKRD63, ANKRD65, ANKS6, ANO3, ANO6, ANP32B, ANTKMT, ANTXR1, ANXA1, ANXA2P2, ANXA5, ANXA7, AP1S3, AP2A2, AP4B1, AP4E1, AP4S1, AP5M1, APBA3, APBB1, API5, APOBEC3C, APOL1, APOL4, APP,
AQP10, AQP11, AQP3, AQR, ARAP2, ARB2A, AREG, ARF4, ARF6, ARFGEF2, ARG2, ARHGAP11A, ARHGAP17, ARHGAP20, ARHGAP22, ARHGAP26, ARHGAP29, ARHGAP32, ARHGDIA, ARHGEF37, ARIH1, ARIH2, ARL2, ARL2-SNX15, ARL2BP,
ARL4A, ARL8B, ARMC10, ARMC5, ARMCX5-GPRASP2, ARPC3, ARRDC1, ARSA, ARSK, ARV1, ARVCF, ASAH1, ASAH2B, ASB3, ASB6, ASB8, ASCC2, ASCC3, ASF1A, ASNS, ASNSD1, ATAD1, ATAD2B, ATG10, ATG16L1,
ATG16L2, ATG5, ATG7, ATL1, ATL2, ATL3, ATMIN, ATN1, ATOX1, ATP10D, ATP12A, ATP1B3, ATP5F1D, ATP5ME, ATP5MK, ATP5PO, ATP6V0B, ATP6V0D1, ATP6V0E2, ATP6V1D, ATP6V1G1, ATP6V1G2, ATP8B5P, ATP9B, ATPAF2,
ATXN3, ATXN7L3B, AXIN1, AZI2, B2M, B3GALNT1, B3GALT4, B3GALT6, B3GLCT, B4GALNT1, B4GALT2, B4GALT3, B4GALT6, BACE1, BACE2, BACH2, BAG1, BAG4, BAHD1, BAK1, BAMBI, BANK1, BARX2, BATF2, BAZ1B,
BBS10, BBS12, BBS5, BCAR1, BCAR3, BCAS2, BCAS4, BCL2L1, BCL2L13, BCL2L14, BCLAF1, BCO2, BCR, BCRP2, BDH2, BDNF-AS, BECN1, BEND3, BEX3, BICRA, BIK, BIRC2, BIRC3, BLM, BLOC1S5,
BLOC1S5-TXNDC5, BLTP3A, BMP2, BMPER, BNIP1, BNIP3L, BOD1L1, BOLA3, BOLA3-DT, BOLL, BORCS5, BPGM, BPIFB1, BRD7, BRF1, BRF2, BRIX1, BRMS1, BRSK2, BTBD1, BTBD17, BTBD18, BTC, BUB3, BUD13,
BUD31, BYSL, BZW2, C1QBP, C1QL2, C1QL4, C1R, C1RL, C1S, C2CD3, C2CD4A, C2CD4B, CA5B, CAB39, CAB39L, CABP1, CAD, CADM1, CAGE1, CALB2, CALCOCO2, CALCRL, CALHM5, CAMK2D, CAMK2G,
CAMK4, CAMLG, CAMTA2, CAPN1, CAPN5, CAPZA1, CAPZA2, CARD8-AS1, CASK, CASP10, CASP3, CASP7, CASP8, CASTOR3P, CATSPER4, CATSPERD, CATSPERG, CATSPERT, CAV1, CAVIN1, CAVIN2, CAVIN3, CBLC, CBLL1, CBLN2,
CBR4, CBS, CC2D1B, CCAR2, CCBE1, CCDC102B, CCDC107, CCDC138, CCDC142, CCDC144A, CCDC144BP, CCDC144CP, CCDC149, CCDC59, CCDC6, CCDC63, CCDC69, CCDC7, CCDC74B, CCDC80, CCDC83, CCDC88A, CCDC90B, CCN1, CCND1,
CCND2, CCNJ, CCNL2, CCNO, CCNT1, CCNYL1, CCPG1, CCR1, CCSER1, CCT3, CCZ1, CCZ1B, CD274, CD300A, CD44, CD47, CD80, CD82, CD8A, CDADC1, CDC25B, CDC27, CDC37L1, CDC42BPG, CDC42SE1,
CDC50A, CDC73, CDCA7, CDCA8, CDH1, CDH11, CDH9, CDK11A, CDK11B, CDK17, CDK20, CDK5R1, CDK5RAP1, CDK5RAP3, CDKN1C, CDKN2A, CDKN2B, CDKN2B-AS1, CDS2, CDYL2, CEBPA, CEBPB, CEBPZ, CELF1, CENPA,
CENPF, CENPQ, CENPV, CEP104, CEP120, CEP135, CEP20, CEP57L1, CEP78, CEP85, CERCAM, CERS5, CES3, CETN4P, CFAP251, CFAP263, CFAP58, CFL1P1, CGB1, CGB2, CGRRF1, CHAC1, CHAC2, CHCHD5, CHD1L,
CHD9, CHEK2, CHGB, CHMP4A, CHMP5, CHMP6, CHN1, CHP1, CHST13, CHST15, CIAO3, CIB2, CIDECP1, CILK1, CISD2, CITED2, CITED4, CKAP2L, CLCN3, CLDN1, CLDN6, CLGN, CLINT1, CLK2, CLMN,
CLOCK, CLTB, CLTC, CLU, CLUHP3, CLUL1, CLXN, CLYBL, CMTR1, CMTR2, CNIH1, CNKSR1, CNN3, CNNM1, CNNM2, CNNM3, CNOT2, CNOT7, CNPY4, CNTN5, COA3, COA5, COBLL1, COG2, COG6,
COG8, COIL, COL12A1, COL13A1, COL21A1, COL6A4P1, COL8A2, COMMD1, COMMD2, COMMD6, COMMD8, COMTD1, COPG2, COPS4, COPS8, COPS9, COPZ1, COQ10A, COQ10B, COQ2, COX15, COX6A1, COX8C, COXFA4L2, CPAP,
CPE, CPEB3, CPNE2, CPNE3, CPNE4, CPSF1, CRACR2A, CRBN, CRCP, CREB1, CREB3L4, CREBBP, CREBZF, CREG2, CRELD1, CREM, CRLF3, CRLS1, CROCC, CRTAC1, CRYBA1, CRYBB2P1, CRYZ, CSDE1, CSE1L,
CSGALNACT2, CSK, CSNK1E, CSNK1G1, CSNK1G2, CSPP1, CSRP2, CSTA, CSTF2, CSTF3, CT45A1, CT45A5, CT45A6, CT62, CTDP1, CTPS1, CTR9, CTSC, CTU2, CUL3, CUL5, CUTA, CUX1, CWH43, CXCL1,
CXCL2, CXCL3, CXCR1, CYB561D1, CYB5B, CYB5D1, CYBRD1, CYP4V2, CYP7B1, CYRIB, DAAM1, DAB1, DAB2, DAGLA, DAPK3, DAPP1, DAZAP2, DBNDD1, DBT, DCAF10, DCAF17, DCAF5, DCAF8, DCLRE1B, DCP1A,
DCTN1, DCTN4, DCUN1D4, DCUN1D5, DDA1, DDHD2, DDI2, DDIT4, DDOST, DDX18, DDX19B, DDX20, DDX3X, DDX46, DDX47, DDX49, DDX51, DDX6, DDX60L, DECR1, DEF6, DEF8, DEFB1, DEFB135, DEGS1,
DENND10, DENND10P1, DENND4B, DENND5A, DENND6B, DENR, DEPDC1B, DESI2, DET1, DFFB, DGAT1, DGAT2, DHFR, DHRS13, DHRS7, DHX34, DIAPH2, DIP2B, DIRAS2, DIRC3, DLEU1, DLX3, DMAC2, DMAP1, DNAAF10,
DNAH6, DNAH7, DNAJB1, DNAJC11, DNAJC22, DNAJC5, DNAJC7, DNASE1L2, DNLZ, DNM1, DNM1L, DNMBP, DNMT3A, DNTTIP1, DOC2B, DOC2GP, DOCK3, DOCK4, DOCK6, DOCK8, DOP1A, DPEP3, DPH1, DPH6, DPH7,
DPP6, DPP8, DPP9, DPY19L1, DPYSL3, DRC2, DRG1, DRG2, DROSHA, DSC1, DSC2, DSC3, DSCAM, DTD1, DTWD1, DTWD2, DUOX1, DUSP11, DUSP12, DUSP4, DVL2, DYNC2H1, DYNC2I1, DYNLL1, DYNLT2B,
DYNLT5, EARS2, ECD, ECE2, ECHDC2, ECI1, EDAR, EDN1, EEA1, EEF1A2, EEF1AKMT2, EEF2K, EFCAB10, EFHD1, EFHD2, EGFR, EHD1, EHD2, EHD3, EHHADH, EI24, EID1, EID2, EID2B, EIF1AD,
EIF1B, EIF2AK3, EIF2B4, EIF2D, EIF3D, EIF3E, EIF3G, EIF3J, EIF4A3, EIF4B, EIF4E2, EIF4EBP2, EIF4EBP3, EIF5B, ELAVL4, ELL, ELMOD1, ELOVL1, ELOVL4, ELOVL7, ELP4, EMB, EMC9, EME2, EMG1,
EML1, EML5, EMP2, ENDOD1, ENDOG, ENOSF1, ENOX1, ENTPD3, ENTPD7, EOMES, EP300, EP400, EPHA2, EPM2A, EPN2, EPN3, EPRS1, EPS8, ERBB3, ERCC5, ERCC6, ERCC6L2-AS1, ERI1, ERICH1, ERICH6,
ERLEC1, ERLIN2, ERMN, ERMP1, ERO1A, ERO1B, ERP29, ERP44, ESCO1, ESCO2, ESF1, ESM1, ESRP1, ETS2, EVC, EVPL, EXD1, EXD2, EXD3, EXOC5, EXOG, EXOSC1, EXOSC3, EXOSC6, EXPH5,
EXT2, EXTL3, EYA4, EZR, F2R, F5, FA2H, FABP5, FADS1, FADS2, FAF2, FAM111A, FAM124A, FAM131C, FAM133B, FAM13B, FAM149B1, FAM161B, FAM162A, FAM168A, FAM171A2, FAM171B, FAM181B, FAM199X, FAM201A,
FAM204A, FAM225A, FAM225B, FAM32A, FAM3C, FAM43A, FAM50B, FAM53B, FAM66A, FAM66B, FAM66C, FAM66D, FAM66E, FAM78B, FAM86B2, FAM86C2P, FAM8A1, FANCA, FANCI, FANCL, FARS2, FASN, FASTKD5, FBLN1, FBXL13,
FBXL8, FBXL9P, FBXO15, FBXO27, FBXO34, FBXO4, FBXO40, FBXO41, FBXO43, FBXO46, FBXO47, FBXO6, FBXO7, FBXO9, FBXW5, FCHO2, FCHSD2, FCSK, FDPS, FDX1, FGD6, FGF5, FGF9, FGFBP1, FGFBP2,
FHIP2A, FIBP, FIGNL1, FIS1, FITM2, FKBP5, FLNB, FLOT2, FLRT3, FLT3LG, FMNL2, FMO5, FNDC1, FNTB, FOSL2, FOXA3, FOXK1, FOXM1, FOXN2, FOXO1, FRA10AC1, FRG1, FRMD4B, FRMD5, FRMD6,
FRMD6-AS1, FSCN1, FSD1L, FTCDNL1, FTO, FTSJ3, FUCA1, FURIN, FUS, FUT4, FUZ, FXN, FXR1, FXR2, FYN, FYTTD1, FZD1, FZD2, FZD3, FZD4, G3BP1, GAB1, GABPB2, GADD45A, GADD45G,
GAL3ST4, GALNT10, GALNT11, GALNT12, GALNT14, GALNT3, GALNT4, GALT, GANC, GAPVD1, GAS2L1, GATA6, GATAD1, GATC, GBA1, GCHFR, GCNT2, GDE1, GDF15, GDPD1, GEM, GEMIN4, GEMIN7, GFM1, GGACT,
GGCX, GGNBP1, GGT7, GHITM, GIGYF2, GIMAP2, GIN1, GIT2, GJA3, GJB4, GJC3, GLB1L, GLB1L3, GLG1, GLIPR1L2, GLMN, GLOD4, GLS, GLTP, GLTPD2, GLUD2, GMPS, GNAI1, GNAL, GNAS,
GNB1L, GNG10, GNL3, GNPDA1, GNPDA2, GOLM1, GOLPH3, GOLPH3L, GORASP1, GOSR1, GOT2, GPATCH2, GPBAR1, GPBP1, GPCPD1, GPD1, GPKOW, GPR101, GPR156, GPR160, GPR176, GPR19, GPR39, GPR63, GPRC5A,
GPRC5B, GPSM2, GRAMD1C, GREB1L, GRIK4, GRIN2C, GRK2, GRK4, GRPEL1, GRPEL2, GRPR, GSK3B, GSPT1, GSTA4, GSTCD, GSTM1, GSTM3, GSTP1, GSTZ1, GTF2E2, GTF2F1, GTF2H2B, GTF2H2C, GTF2H2C_2, GTF2IRD2,
GTF2IRD2B, GTF3C3, GTPBP10, GTPBP4, GTSE1, GUCY1B1, GUCY2EP, GUF1, GUK1, GUSBP1, GUSBP11, GUSBP4, GXYLT2, GYG1, GYS1, GZMB, H1-1, H2AC21, H2AC8, H2BC15, H2BC8, H3C2, H4C11, H4C12, H4C13,
H4C3, H4C4, H4C5, H4C6, HACD1, HACL1, HADHA, HADHB, HAPLN4, HAS3, HAUS5, HAUS6, HAUS7, HBQ1, HCFC1R1, HCG11, HCG25, HDAC1, HDDC3, HEATR5A, HEBP2, HECTD2, HECTD3, HECW2, HELQ,
HERC3, HERC5, HEXA, HEXIM2, HIBCH, HIC1, HIF1AN, HINT1, HINT3, HIVEP2, HLA-H, HLCS, HM13, HMGB3P1, HMGCLL1, HMGN3, HMGN4, HMGN5, HMOX1, HMSD, HNRNPA2B1, HNRNPAB, HNRNPK, HNRNPUL1, HOMER1,
HOMER3, HOOK2, HOTAIRM1, HOXA9, HOXC10, HOXC9, HPCA, HPD, HPS6, HS1BP3, HS3ST1, HS3ST3B1, HSBP1L1, HSD17B11, HSD17B12, HSD17B6, HSD17B7, HSD3B7, HSDL2, HSF2, HSF2BP, HSP90AB1, HSPA12A, HSPA2, HSPA4L,
HSPA9, HSPB9, HSPD1, HSPE1, HSPE1-MOB4, HSPH1, HTR1E, HTR7, HTR7P1, HTRA1, HTT-AS, HYAL1, HYCC2, HYKK, HYOU1, IARS1, IBA57, ICE2, IDH3G, IER2, IER3, IER3IP1, IER5L, IFI27L2, IFI35,
IFITM2, IFRD2, IFT38, IFT46, IFT74, IFT80, IGBP1, IGF1, IGF1R, IGF2-AS, IGFBP4, IGFBPL1, IGSF9, IKBIP, IKZF3, IL10RA, IL11RA, IL12A, IL15RA, IL17REL, IL18, IL1R2, IL1RAP, IL36G, IL6R,
ILF2, ILK, IMMP1L, IMPDH2, INKA2, INO80D, INO80E, INPP5F, INSIG2, INSYN2B, INTS1, INTS12, INTS3, INTS9, INVS, IPO9, IQGAP2, IRAG1-AS1, IRAK1, IRAK2, IRAK4, IRF1, IRF9, ISL1, ISM1,
ITGA1, ITGA10, ITGA2, ITGA6, ITGAV, ITGB3, ITGB4, ITM2C, ITPK1, ITPRID2, IWS1, IZUMO4, JADE1, JADE2, JAGN1, JAK2, JAZF1, JDP2, JMJD4, JMY, JRK, KAT2A, KAT2B, KAT5, KAT6B,
KBTBD4, KCNC1, KCNF1, KCNH4, KCNIP4, KCNJ11, KCNJ6, KCNK6, KCNMA1, KCNS1, KCNT1, KCNV1, KCTD12, KCTD17, KCTD18, KCTD6, KDELR1, KDM1A, KDM3B, KDM8, KHDC1, KHDC4, KHK, KIAA0040, KIAA0232,
KIAA0825, KIAA1191, KIAA1328, KIF18B, KIF20B, KIF21A, KIF27, KIF9, KIF9-AS1, KIFAP3, KIFBP, KIFC3, KIRREL1, KITLG, KIZ, KLF10, KLF4, KLHDC2, KLHL27, KLHL3, KLHL42, KLK5, KLRG2, KMT2E, KNL1,
KNTC1, KREMEN2, KRI1, KRR1, KRT14, KRT15, KRT17, KRT20, KRT24, KRT40, KRT73, KRTAP1-1, KRTCAP2, KRTCAP3, KY, KYAT1, KYNU, L3MBTL1, LACTB2, LAD1, LAMA2, LAMB2, LAMC3, LAMP1, LAMTOR5,
LANCL1, LAPTM4A, LARS2, LCAT, LCE1E, LCE3D, LCMT2, LCN10, LCN8, LCOR, LDAF1, LDB1, LENG1, LEO1, LETMD1, LGR6, LIAS, LIF, LIMA1, LIMS1, LIN7B, LIN7C, LIN9, LINC00240, LINC00254,
LINC00466, LINC00475, LINC00482, LINC00526, LINC02389, LIPA, LITAF, LIX1, LMBR1L, LMBRD1, LMNB2, LMO1, LMTK2, LNP1, LNX1, LOH12CR2, LPAR1, LPAR3, LPAR4, LPGAT1, LPIN1, LPIN3, LRIF1, LRIG2, LRIG3,
LRPAP1, LRRC15, LRRC20, LRRC36, LRRC42, LRRC49, LRRC4C, LRRC59, LRRC71, LRRC8A, LRRC8B, LRRC8C, LRRC8C-DT, LRRK2, LRRTM3, LRSAM1, LRWD1, LSM11, LTBR, LTV1, LUC7L2, LXN, LYAR, LYN, LYPD6,
LYPD6B, LYPLA2, LYRM2, LYSMD1, LZIC, LZTR1, MACC1, MACROH2A2, MALL, MAML2, MAN1A1, MAN2C1, MANEAL, MANF, MANSC1, MAP3K12, MAP3K15, MAP3K20, MAP3K5, MAP4K4, MAP4K5, MAPDA, MAPK14, MAPK1IP1L, MAPK8IP3,
MAPT, MARCHF3, MARCHF5, MARCHF7, MARCHF8, MARS1, MARVELD2, MARVELD3, MAST1, MASTL, MAT1A, MAT2B, MATK, MATN4, MAU2, MB, MB21D2, MBD1, MBD2, MBNL2, MBTPS2, MCC, MCFD2, MCIDAS, MCM3,
MCM3AP-AS1, MCM6, MCOLN1, MDC1, MDM2, MDN1, MDP1, MEAF6, MECR, MED11, MED12L, MED17, MED20, MED25, MED26, MED28, MED4, MEGF10, MEI1, MEIS2, MELTF, MELTF-AS1, MEST, MESTIT1, METAP1,
METAP1D, METTL14, METTL2A, METTL2B, METTL5, METTL9, MFAP3L, MFHAS1, MFSD11, MFSD2A, MGST2, MICAL1, MICAL3, MICALL1, MIEN1, MIF, MIF4GD, MIMS1, MINDY2, MINDY3, MIPEP, MIR100HG, MIR1247, MIR1281, MIR130A,
MIR1322, MIR138-1, MIR148A, MIR152, MIR1539, MIR155, MIR155HG, MIR1915, MIR197, MIR22, MIR2277, MIR22HG, MIR3124, MIR3188, MIR31HG, MIR330, MIR3622A, MIR3622B, MIR3648-1, MIR3939, MIR4482, MIR449C, MIR4515, MIR4521, MIR4664,
MIR4741, MIR4783, MIR4787, MIR592, MIR636, MIR662, MIR663A, MIR718, MIS18BP1, MKNK2, MLF2, MLH3, MLLT11, MMAA, MMADHC, MMP10, MMP17, MND1, MNMIP1, MOB1B, MOB2, MOB3A, MOB3B, MOCS2, MOGS,
MON1B, MORF4L2, MORN4, MORN5, MPC1, MPHOSPH6, MPPED2, MPZL2, MPZL3, MRE11, MREG, MRGPRF, MRM3, MRPL1, MRPL12, MRPL17, MRPL19, MRPL23, MRPL34, MRPL38, MRPL39, MRPL40, MRPL44, MRPL45, MRPL48,
MRPL53, MRPL55, MRPL58, MRPS16, MRPS17, MRPS2, MRPS25, MRPS30, MRPS31, MRPS33, MRPS34, MS4A15, MT1DP, MTBP, MTCH2, MTDH, MTERF1, MTERF4, MTHFD1L, MTHFD2L, MTHFS, MTIF2, MTIF3, MTMR6, MTMR9,
MTRF1, MUS81, MXRA5, MYC, MYCBP, MYCBP2, MYCBPAP, MYH10, MYH7B, MYH9, MYL6, MYLK-AS1, MYO18A, MYO19, MYO1D, MYO9A, MYOF, MYOM3, MYSM1, MZT2A, MZT2B, N4BP1, N4BP2, N4BP2L2, NAA20,
NAA38, NABP2, NADK2, NAE1, NANP, NAPB, NAT10, NBEA, NBL1, NBN, NBPF10, NCAPD2, NCBP2, NCEH1, NCKAP1, NCKIPSD, NCOA3, NCOA4, NCOA5, NCOR1, NDC1, NDFIP1, NDST2, NDST3, NDUFA3,
NDUFA6, NDUFA7, NDUFA8, NDUFAB1, NDUFAF3, NDUFAF4, NDUFB10, NDUFB11, NDUFB3, NDUFB6, NDUFB7, NDUFB9, NDUFC2, NDUFC2-KCTD14, NDUFS3, NDUFV1, NEAT1, NECAP1, NECAP2, NEDD4, NEFL, NEK1, NEK10, NEK5, NEK7,
NELFA, NELFB, NEMF, NETO2, NEURL2, NEURL3, NEXMIF, NF1, NF2, NFIL3, NFKBIA, NFKBIB, NFKBIL1, NFS1, NFU1, NGF, NGFR, NGLY1, NHEJ1, NHLRC1, NIP7, NIPAL2, NIPBL, NIPSNAP2, NIT2,
NKIRAS1, NKIRAS2, NKRF, NLE1, NLRX1, NMB, NME1, NME1-NME2, NMT2, NMU, NMUR1, NOAZFP, NOB1, NOC3L, NOC4L, NOCT, NOD1, NOL11, NOL7, NOL9, NOM1, NOMO1, NOMO3, NOP10, NOP2,
NOP58, NOTCH1, NOXA1, NPAT, NPDC1, NPPC, NPR1, NPY1R, NR2C1, NR2E1, NR4A3, NR6A1, NRF1, NRG2, NRP2, NRTN, NSG2, NSMAF, NSMCE1, NSMCE4A, NSRP1, NSUN5P2, NSUN6, NT5DC1, NT5DC3,
NTAN1, NTHL1, NTPCR, NTRK1, NTRK2, NUBP2, NUCB1, NUDCD1, NUDCD2, NUDT15, NUDT17, NUDT18, NUDT22, NUDT4, NUDT4B, NUDT6, NUDT8, NUF2, NUMB, NUP107, NUP205, NUP43, NUP54, NUS1, NXF1,
NXPH3, NXT1, OAF, OAT, OCIAD2, OCRL, ODAD1, ODAD3, OGFRL1, OMA1, ONECUT3, OPA1, OR2L13, OR51E2, OSBPL1A, OSBPL3, OSBPL5, OSBPL6, OSBPL8, OSGEPL1, OTUD3, OTUD4, OVCA2, OXR1, OXSM,
OXTR, P2RX4, P4HA1, P4HTM, PABPC4, PACC1, PAFAH2, PAG1, PAH, PAICS, PAIP2, PAIP2B, PAK1, PAK6, PALM3, PANK2, PARD6A, PARL, PARM1, PARP1, PARP14, PARP3, PARVA, PAX9, PAXBP1,
PBLD, PCBP2, PCCB, PCDH15, PCDH7, PCDHA12, PCDHA4, PCDHA7, PCDHAC1, PCDHB10, PCDHB13, PCDHB18P, PCDHB2, PCDHB5, PCDHB7, PCDHB8, PCDHGA10, PCDHGA11, PCDHGA12, PCDHGA2, PCDHGA4, PCDHGA5, PCDHGA9, PCDHGB2, PCDHGB7,
PCDHGC3, PCGEM1, PCGF6, PCID2, PCK2, PCLO, PCM1, PCNA, PCNX1, PCP4, PCSK5, PDAP1, PDCD11, PDCD6IP, PDCL3, PDE3B, PDE4A, PDGFD, PDIA3, PDLIM1, PDLIM2, PDLIM5, PDRG1, PDS5A, PDS5B,
PDSS2, PDXDC1, PDZD9, PEAK1, PELI1, PELO, PES1, PEX1, PEX12, PF4V1, PFDN4, PFKFB2, PGAM1, PGBD2, PGLYRP4, PHAX, PHB2, PHC3, PHETA1, PHKG1, PHLDA1, PHLDA3, PHOSPHO2, PHTF2, PICK1,
PIERCE2, PIF1, PIGC, PIGF, PIGG, PIGH, PIGL, PIGO, PIGW, PIH1D1, PIH1D2, PIK3IP1, PIK3R1, PIKFYVE, PIN1, PINK1, PINX1, PIR, PITPNA, PITRM1, PKN2, PKN3, PKNOX2, PKP1, PKP2,
PKP4, PLA2G3, PLCB3, PLCXD2, PLEC, PLEKHA8, PLEKHA8P1, PLEKHG3, PLEKHG4, PLEKHJ1, PLK3, PLOD3, PLPP3, PLPP6, PLRG1, PLS1, PLSCR3, PLXNB3, PMEPA1, PMM1, PMPCB, PNPLA4, PNPLA7, PNRC1, PODNL1,
POFUT1, POFUT3, POGK, POLDIP3, POLH, POLR1F, POLR2C, POLR2D, POLR2F, POLR2H, POLR2J, POLR2J2, POLR2J3, POLR2J4, POLR3A, POLR3B, POLR3E, POLR3G, POM121, POMT2, PON3, POP1, POU2F1, PPA2, PPARD,
PPARG, PPARGC1B, PPAT, PPCS, PPFIA1, PPID, PPIF, PPIH, PPIP5K1, PPM1F, PPM1K, PPP1CA, PPP1CB, PPP1R12A, PPP1R14A, PPP1R37, PPP1R3C, PPP1R7, PPP2CB, PPP4R3B, PPP6C, PPRC1, PPT1, PRAME, PRCP,
PRDM1, PRDM4, PRDX3, PRDX4, PRDX5, PRDX6, PRECSIT, PRELP, PRICKLE2, PRICKLE3, PRIM1, PRKAB2, PRKAG2, PRKCE, PRKCG, PRKCH, PRKCQ, PRMT7, PRPF18, PRPF39, PRPF40B, PRPF6, PRR14, PRR16, PRR7,
PRRC2C, PRSS12, PRSS21, PRSS22, PRSS30P, PRSS41, PRSS50, PRSS8, PRTFDC1, PSAT1, PSD3, PSMA3, PSMB4, PSMB5, PSMC3IP, PSMD1, PSMD12, PSMD6, PSMD8, PSMD9, PSMG2, PSPC1, PTDSS2, PTGER1, PTGR2,
PTGS2, PTK2, PTP4A1, PTP4A2, PTPA, PTPN13, PTPN4, PTPN9, PTPRE, PTPRK, PTPRM, PTPRU, PTRH1, PUF60, PUS7L, PVT1, PWP1, PXDC1, PXT1, PXYLP1, PYGO2, QDPR, QKI, QRFP, R3HCC1,
R3HDM1, RAB10, RAB11A, RAB11FIP2, RAB12, RAB14, RAB18, RAB21, RAB24, RAB25, RAB27B, RAB2B, RAB30, RAB3GAP1, RAB3IP, RAB5B, RAB6A, RAB9A, RABGGTA, RAC2, RACK1, RAD1, RAD21-AS1, RAD51D, RADIL,
RAE1, RAI14, RALGAPA1, RANBP9, RANGAP1, RAPGEF3, RAPGEF6, RAPH1, RARS1, RASD2, RASGEF1C, RASGRF2, RASGRP1, RASSF10, RAX, RBBP6, RBBP8, RBFA, RBM10, RBM17, RBM34, RBM45, RBM47, RBM48, RBM7,
RBPJ, RCAN2, RCBTB2, RCC2, RCHY1, RDH11, RDH16, RDX, REEP5, REL, RELT, REPS1, RERE, RERG, RETREG2, REV1, REXO2, RFESD, RFFL, RFK, RFT1, RFX3, RGMB, RGPD8, RGS20,
RGS5, RGS7BP, RGS9, RHBDD1, RHBDD2, RHOBTB3, RHOC, RHOJ, RHOT1, RHOT2, RIDA, RIF1, RIGI, RING1, RINT1, RIOK1, RIOK2, RIOX2, RIPK4, RLF, RMDN1, RMDN3, RND3, RNF123, RNF135,
RNF138P1, RNF141, RNF144A, RNF144B, RNF146, RNF150, RNF152, RNF166, RNF2, RNF216, RNF216P1, RNF217-AS1, RNF220, RNF224, RNF34, RNF39, RNF43, RNF6, RNF7, RNH1, RNLS, RNU12, ROM1, ROMO1, ROPN1B,
ROR1, RP9P, RPAP2, RPF2, RPGR, RPIA, RPL10A, RPL11, RPL12, RPL22L1, RPL23A, RPL23AP82, RPL24, RPL26, RPL26L1, RPL28, RPL29, RPL3, RPL32, RPL36, RPL36A, RPL36A-HNRNPH2, RPL38, RPL39L, RPL5,
RPL7L1, RPLP0, RPLP1, RPP14, RPP40, RPRD1A, RPRM, RPS15, RPS17, RPS20, RPS27, RPS3, RPS3A, RPS4X, RPSA, RRAGB, RRP1, RRP1B, RRP8, RRS1, RSAD1, RSBN1L, RSF1, RSL24D1, RSPH1,
RSPH3, RSPH4A, RSPO2, RTN1, RTN3, RUBCN, RUFY2, RUFY4, RUNX1, RUSC1, RWDD1, RWDD3, RWDD4, S100A1, S100A14, S100A6, SAAL1, SACK1H, SAE1, SAMD10, SAMD11, SAMD14, SAR1B, SARAF, SBDS,
SCAF11, SCAF8, SCAMP1, SCAP, SCARA5, SCARNA2, SCG2, SCN2A, SCN3A, SCN4B, SCN9A, SCNM1, SCO1, SCO2, SCPEP1, SCRIB, SCRN2, SCX, SDC1, SDF2, SDHAP3, SEC11A, SEC14L1, SEC23A, SEC31A,
SEC62, SECISBP2L, SELENOI, SELENOT, SELL, SEMA3C, SEMA3E, SEMA3G, SEMA5B, SEMA6A, SEPTIN2, SEPTIN7P2, SERTAD2, SERTAD4, SETBP1, SETD1A, SETD6, SETD7, SETDB1, SETDB2, SF1, SF3A3, SFI1, SFN, SFXN5,
SGCE, SGCZ, SGK1, SGPL1, SGPP1, SGSM3, SGTA, SH3BGRL, SH3BGRL3, SH3GL1, SH3GLB1, SH3RF1, SHC4, SHISA2, SHISA6, SHMT2, SIDT1, SIKE1, SIRAL2, SIRT1, SIRT4, SIRT5, SKA3, SKIL, SLAIN2,
SLC12A5, SLC12A8, SLC14A2, SLC16A1, SLC16A14, SLC16A9, SLC19A1, SLC19A2, SLC22A17, SLC24A3, SLC25A13, SLC25A15, SLC25A18, SLC25A22, SLC25A36, SLC25A37, SLC25A38, SLC25A4, SLC25A44, SLC25A48, SLC25A5-AS1, SLC25A51, SLC25A6, SLC26A6, SLC27A2,
SLC29A3, SLC2A11, SLC2A8, SLC30A5, SLC30A9, SLC31A2, SLC34A2, SLC35A1, SLC35B1, SLC35B4, SLC35D3, SLC35F4, SLC35G1, SLC36A1, SLC37A2, SLC37A4, SLC38A4, SLC38A5, SLC39A1, SLC39A10, SLC39A11, SLC39A3, SLC39A6, SLC44A3, SLC46A3,
SLC48A1, SLC49A4, SLC4A2, SLC4A9, SLC50A1, SLC5A1, SLC5A10, SLC60A1, SLC60A2, SLC61A1, SLC6A15, SLC7A11, SLC7A6OS, SLC8A3, SLC9A1, SLC9A5, SLF1, SLITRK6, SLTM, SMAD3, SMARCC1, SMARCC2, SMARCD1, SMCP, SMG7,
SMIM10L2B, SMOC1, SMPD4, SMPDL3B, SMTNL2, SMYD3, SNAI1, SNAI3-AS1, SNAPC5, SNAR-G1, SNAR-G2, SNCB, SNHG11, SNHG12, SNHG20, SNHG7, SNHG9, SNORA17A, SNORA28, SNORA52, SNORA67, SNORA78, SNORD100, SNORD111B, SNORD1C,
SNORD24, SNORD32A, SNORD42B, SNORD50B, SNORD52, SNORD58B, SNORD76, SNRNP40, SNRPD1, SNRPE, SNRPF, SNTG1, SNU13, SNX10, SNX17, SNX18, SNX19, SNX2, SNX3, SOAT1, SOCS2, SOCS4, SOCS5, SORL1, SOS1,
SOX13, SOX15, SP3, SPAG16, SPART-AS1, SPAST, SPATA20, SPATA2L, SPATS2, SPATS2L, SPECC1, SPECC1L, SPEF1, SPEF2, SPG11, SPINK2, SPOCD1, SPOCK1, SPPL3, SPR, SPRY4, SPRYD4, SPSB4, SRBD1, SREK1IP1,
SRF, SRGAP1, SRGAP3, SRM, SRP14, SRP9, SRR, SRRM3, SRRT, SRSF10, SRSF3, SRSF4, SRSF8, SRSF9, SRXN1, SSBP1, SSBP4, SSNA1, SSR3, SSRP1, SSU72, ST3GAL5, ST6GALNAC2, ST7L, ST8SIA6,
STAC, STAG1, STAG2, STAM2, STAMBPL1, STARD10, STARD3, STEAP1, STEAP1B, STEAP2, STEAP4, STIM2, STIP1, STK16, STK17B, STK4, STOML1, STOML2, STRBP, STRIP2, STX11, STX16, STX16-NPEPL1, STX3, STX8,
STXBP3, STYK1, SUGT1P3, SULF2, SUMF2, SUPT3H, SUPT6H, SUSD4, SV2B, SVIL, SWAP70, SYCE3, SYN3, SYNE2, SYNGR1, SYNJ2, SYNRG, SYPL1, SYS1, SYT12, SYT14, SYT6, SYTL1, SYTL2, TAB1,
TACSTD2, TADA1, TADA2B, TADA3, TAF12, TAF13, TAF15, TAF1B, TAF1C, TAF1D, TAF5, TAF6, TAFA2, TAGLN2, TALDO1, TAMM41, TATDN1, TBC1D12, TBC1D14, TBC1D19, TBC1D20, TBC1D21, TBC1D22A, TBC1D25, TBC1D2B,
TBL3, TBPL1, TBX1, TBX21, TCAF1, TCEAL1, TCHP, TCN1, TCN2, TCP11L1, TCTN1, TCTN3, TDRD12, TDRD7, TDRKH, TEF, TEN1, TEN1-CDK3, TENT5B, TENT5D, TESK2, TEX22, TEX261, TFAM, TFAP4,
TFIP11, TFPI2, TGFBR2, TGOLN2, TGS1, THAP2, THAP3, THAP6, THAP8, THEM5, THOC2, THOC5, THOC6, THSD1P1, THUMPD1, THYN1, TIAM1, TICAM1, TIGD4, TIMCC, TIMM22, TIMP2, TINF2, TIPARP, TIPARP-AS1,
TIPRL, TIRAP, TJP2, TK1, TLCD1, TLE3, TLL2, TLR10, TLR6, TM2D3, TM7SF2, TM7SF3, TMBIM1, TMBIM4, TMBIM6, TMC4, TMC5, TMC7, TMCO1, TMCO6, TMED1, TMED3, TMED8, TMED9, TMEM106A,
TMEM106C, TMEM107, TMEM11, TMEM116, TMEM128, TMEM131L, TMEM135, TMEM144, TMEM150A, TMEM150C, TMEM170A, TMEM179B, TMEM18, TMEM184A, TMEM192, TMEM201, TMEM205, TMEM208, TMEM219, TMEM221, TMEM242, TMEM255B, TMEM272, TMEM33, TMEM39A,
TMEM39B, TMEM40, TMEM44, TMEM51, TMEM63A, TMEM65, TMEM97, TMF1, TMOD3, TMOD4, TMPRSS12, TMT1B, TMX3, TMX4, TNFRSF10A, TNFRSF10B, TNFRSF10C, TNFRSF14, TNFRSF21, TNIK, TNNT3, TNS3, TNS4, TOB2, TOM1,
TOM1L1, TOMM20L, TOMM22, TOMM40L, TOMM6, TOMM7, TOMM70, TOP3A, TOPORS, TOR1AIP2, TOR2A, TOX4, TP53I11, TPD52L1, TPGS2, TPH2, TPM1, TPPP3, TPR, TPST1, TPTE2P1, TRA2B, TRAF1, TRAF4, TRAF6,
TRAM1, TRAPPC11, TRAPPC2L, TRAPPC3, TRAPPC5, TRAPPC6A, TRIAP1, TRIB1, TRIB3, TRIM13, TRIM3, TRIM41, TRIM52, TRIM59, TRIM61, TRIOBP, TRIP4, TRMT10B, TRMT2A, TRNP1, TRPC4AP, TRPT1, TSC2, TSC22D3, TSEN54,
TSFM, TSG101, TSHZ2, TSLIG3C, TSPAN16, TSPAN6, TSSK3, TSSK6, TTC13, TTC14, TTC21A, TTC31, TTC33, TTC39A, TTC5, TTLL4, TTPAL, TTYH1, TTYH2, TUBB2A, TUBB4B, TUBBP5, TUBE1, TUBGCP5, TUFM,
TUFT1, TUG1, TULP3, TUT1, TVP23B, TWF2, TWSG1, TXLNB, TXNRD1, TYRO3, TYSND1, TYW1B, U2AF1, U2SURP, UACA, UBA6, UBA6-DT, UBA7, UBAC1, UBAC2-AS1, UBAP1, UBAP2, UBASH3B, UBE2L6, UBE2N,
UBE2O, UBE2Q2P1, UBE2Z, UBE3A, UBE3D, UBFD1, UBL7, UBOX5, UBQLN2, UBQLN4, UBR2, UBR7, UBXN2B, UBXN4, UCHL5, UFL1, UHRF2, ULBP1, ULK2, ULK3, UNC13B, UNC5B, UNC79, UPK1B, UQCRC1,
UQCRH, USP15, USP2, USP20, USP25, USP38, USP42, USP53, USPL1, UTP23, UTP25, UTP6, VCF1, VDAC1, VDR, VGLL2, VGLL4, VIRMA, VPS13A, VPS13C, VPS13D, VPS25, VPS26C, VPS36, VPS37A,
VPS37D, VPS4A, VPS8, VRK2, VTI1A, VWA1, VWA2, WAC, WBP2, WDFY2, WDFY3, WDFY3-AS2, WDHD1, WDR18, WDR33, WDR36, WDR41, WDR45B, WDR5B, WDR6, WDR70, WDR75, WDR83OS, WDR91, WFDC10A,
WFDC3, WIF1, WIPF2, WLS, WNK1, WNT1, WNT5A, WNT7A, WNT9B, WRAP73, WRNIP1, WWC2, WWOX, XAF1, XKR5, XPNPEP3, XPR1, XRN2, XTBD1, XYLB, YARS2, YDJC, YKT6, YLPM1, YME1L1,
YTHDC1, YTHDC2, YTHDF2, YWHAH, ZBBX, ZBED11, ZBTB11, ZBTB33, ZBTB42, ZBTB45, ZBTB49, ZBTB7A, ZBTB8A, ZC2HC1A, ZC3H10, ZC3H12D, ZC3H13, ZC3H14, ZC3H6, ZC3H7A, ZC3H7B, ZC3HAV1, ZC4H2, ZCCHC14, ZCCHC4,
ZCCHC8, ZCCHC9, ZDHHC1, ZDHHC13, ZDHHC18, ZDHHC5, ZDHHC6, ZEB2, ZFAND4, ZFC3H1, ZFP36, ZFP36L1, ZFP64, ZFP69B, ZFYVE19, ZHX2, ZKSCAN4, ZKSCAN5, ZKSCAN8, ZMAT3, ZMYM6, ZMYND11, ZMYND12, ZNF10, ZNF114,
ZNF133, ZNF14, ZNF140, ZNF148, ZNF160, ZNF174, ZNF180, ZNF197, ZNF205-AS1, ZNF212, ZNF219, ZNF22, ZNF221, ZNF23, ZNF234, ZNF25, ZNF256, ZNF266, ZNF268, ZNF280C, ZNF282, ZNF3, ZNF326, ZNF337, ZNF33A,
ZNF341, ZNF346, ZNF354A, ZNF354B, ZNF384, ZNF385A, ZNF398, ZNF417, ZNF419, ZNF425, ZNF428, ZNF461, ZNF462, ZNF468, ZNF488, ZNF502, ZNF503, ZNF512, ZNF525, ZNF527, ZNF543, ZNF548, ZNF554, ZNF555, ZNF565,
ZNF568, ZNF585A, ZNF589, ZNF593, ZNF594, ZNF595, ZNF600, ZNF607, ZNF611, ZNF616, ZNF620, ZNF621, ZNF627, ZNF638, ZNF649, ZNF655, ZNF674, ZNF691, ZNF696, ZNF697, ZNF701, ZNF709, ZNF746, ZNF750, ZNF761,
ZNF765, ZNF767P, ZNF77, ZNF771, ZNF772, ZNF781, ZNF783, ZNF785, ZNF786, ZNF800, ZNF805, ZNF814, ZNF815P, ZNF821, ZNF843, ZNF860, ZNF862, ZNF883, ZNHIT1, ZNHIT6, ZNRF2, ZRANB2, ZRANB3, ZSCAN12, ZSCAN21,
ZSCAN23, ZSCAN25, ZSCAN29, ZSCAN32, ZSWIM7, ZXDC

Experiment (factor, cell type, genome): CTCF KERATINOCYTE HG19
